microRNA set: PRR15
Species: Homo sapiens
Database: miEAA, miRTarBase mature

microRNAs (10):
hsa-miR-483-3p hsa-miR-6792-3p hsa-miR-4691-5p hsa-miR-103a-2-5p hsa-miR-6875-3p hsa-miR-205-5p hsa-miR-4778-3p hsa-miR-6749-3p hsa-miR-361-3p hsa-miR-4286
